# miR-483-3p.2

Organism: Mus musculus
Source: TargetScan Mouse
Method: predicted from conserved seed matches in 3' UTRs; 8mer sites are usually the strongest, then 7mer-m8 and 7mer-A1

Predicted targets whose best site is 7mer-1a (14):
Adgrl4, Ahsa2, Atp8a2, B4galt5, Btg1, Cdk5rap3, Dmd, Gm9966, Hipk2, Nploc4, Pdgfb, Rbm15b, Sf1, Tpd52

Predicted targets whose best site is 7mer-m8 (53):
Rbbp5 Oxtr Rab6a Zfp764l1 Gm26992 Mllt6 Srek1 Ubn2 Tacc2 Hnrnph2 Senp5 Hivep2 Oxa1l Cpeb3 Gab2 Elfn2 Hycc2 Exoc7 Camk2n2 Hic2 Caprin1 Zc3h10 Cux1 Srsf1 Plekhm3
Stt3a Fmnl3 Fam117b Son Nr6a1 Rnf4 Ahr Msantd3 Satb1 Mxd4 Rnf24 Kcnf1 Rb1cc1 Phactr3 Igf1 Riok3 Kpnb1 Cnot7 Raver2 Syvn1 Ankfy1 Bcl7a Xpo1 Prdm11 Zswim4
Cdc37l1 Zdhhc5 Hnrnpa2b1

Predicted targets whose best site is 8mer (84):
- Luc7l (Luc7-like)
- Med1 (mediator complex subunit 1)
- Rbak (RB-associated KRAB zinc finger)
- Tenm4 (teneurin transmembrane protein 4)
- Zfand2b (zinc finger, AN1 type domain 2B)
- Ino80 (INO80 complex subunit)
- Camk2g (calcium/calmodulin-dependent protein kinase II gamma)
- Cluh (clustered mitochondria homolog)
- H3f3b (H3.3 histone B)
- Gigyf1 (GRB10 interacting GYF protein 1)
- Pgam1 (phosphoglycerate mutase 1)
- Gid8 (GID complex subunit 8)
- Mapre1 (microtubule-associated protein, RP/EB family, member 1)
- Rnf149 (ring finger protein 149)
- Eef1akmt2 (EEF1A lysine methyltransferase 2)
- Phactr1 (phosphatase and actin regulator 1)
- Ccnk (cyclin K)
- Zfyve27 (zinc finger, FYVE domain containing 27)
- Abhd11 (abhydrolase domain containing 11)
- Cilk1 (ciliogenesis associated kinase 1)
- Ndufab1 (NADH:ubiquinone oxidoreductase subunit AB1)
- Arhgap4 (Rho GTPase activating protein 4)
- Phf20l1 (PHD finger protein 20-like 1)
- Oprd1 (opioid receptor, delta 1)
- Nek9 (NIMA (never in mitosis gene a)-related expressed kinase 9)
- Fam47e (family with sequence similarity 47, member E)
- Wdr44 (WD repeat domain 44)
- Sanbr (SANT and BTB domain regulator of CSR)
- Zc3h7b (zinc finger CCCH type containing 7B)
- Ncbp3 (nuclear cap binding subunit 3)
- Znhit6 (zinc finger, HIT type 6)
- Ttc39a (tetratricopeptide repeat domain 39A)
- Ank2 (ankyrin 2, brain)
- Ado (2-aminoethanethiol dioxygenase)
- Pdhx (pyruvate dehydrogenase complex, component X)
- Luc7l2 (LUC7-like 2 (S. cerevisiae))
- Kctd18 (potassium channel tetramerisation domain containing 18)
- Arrb2 (arrestin, beta 2)
- Unc5d (unc-5 netrin receptor D)
- Tmem11 (transmembrane protein 11)
- Eloa (elongin A)
- Atp13a3 (ATPase type 13A3)
- Icosl (icos ligand)
- Phlpp2 (PH domain and leucine rich repeat protein phosphatase 2)
- Alpk3 (alpha-kinase 3)
- Ogt (O-linked N-acetylglucosamine (GlcNAc) transferase (UDP-N-acetylglucosamine:polypeptide-N-acetylglucosaminyl transferase))
- Col26a1 (collagen, type XXVI, alpha 1)
- Zzef1 (zinc finger, ZZ-type with EF hand domain 1)
- Tal1 (T cell acute lymphocytic leukemia 1)
- Smad4 (SMAD family member 4)
- Med13l (mediator complex subunit 13-like)
- Slc28a3 (solute carrier family 28 (sodium-coupled nucleoside transporter), member 3)
- Rtl5 (retrotransposon Gag like 5)
- Cnot6l (CCR4-NOT transcription complex, subunit 6-like)
- Tead2 (TEA domain family member 2)
- Ttll6 (tubulin tyrosine ligase-like family, member 6)
- Vipas39 (VPS33B interacting protein, apical-basolateral polarity regulator, spe-39 homolog)
- Aqp1 (aquaporin 1)
- Cyp39a1 (cytochrome P450, family 39, subfamily a, polypeptide 1)
- Mta2 (metastasis-associated gene family, member 2)
- Wnk3 (WNK lysine deficient protein kinase 3)
- Gcsam (germinal center associated, signaling and motility)
- Cdh4 (cadherin 4)
- Slc39a5 (solute carrier family 39 (metal ion transporter), member 5)
- Camk2a (calcium/calmodulin-dependent protein kinase II alpha)
- Cdc37 (cell division cycle 37)
- Nrg1 (neuregulin 1)
- U2af2 (U2 small nuclear ribonucleoprotein auxiliary factor (U2AF) 2)
- Pou2f2 (POU domain, class 2, transcription factor 2)
- Macir (macrophage immunometabolism regulator)
- Rnf5 (ring finger protein 5)
- 1700086D15Rik (RIKEN cDNA 1700086D15 gene)
- Vezf1 (vascular endothelial zinc finger 1)
- Cops2 (COP9 signalosome subunit 2)
- Cmklr1 (chemerin chemokine-like receptor 1)
- Trp53bp1 (transformation related protein 53 binding protein 1)
- Egfr (epidermal growth factor receptor)
- Usp24 (ubiquitin specific peptidase 24)
- Hcn4 (hyperpolarization-activated, cyclic nucleotide-gated K+ 4)
- Olfml1 (olfactomedin-like 1)
- Tuft1 (tuftelin 1)
- Lamc3 (laminin gamma 3)
- Usp46 (ubiquitin specific peptidase 46)
- Adra1a (adrenergic receptor, alpha 1a)
